# Delta24-sterol reductase activity

Organism: Sus scrofa
Source: Gene Ontology annotations
Aspect: molecular function
Evidence codes: IEA electronic annotation

Catalysis of the reaction: NADP+ + 5-alpha-cholest-7-en-3-beta-ol = NADPH + H+ + 5-alpha-cholesta-7,24-dien-3-beta-ol.

Genes annotated directly (1):
- DHCR24 (24-dehydrocholesterol reductase): enables, IEA

Identifier: GO:0050614
Synonyms: D24-sterol reductase activity
Parent terms: is a oxidoreductase activity, acting on the CH-CH group of donors, NAD or NADP as acceptor
